microRNA set: Mroh3
Species: Mus musculus
Database: miEAA, NPInter mature

microRNAs (2):
- mmu-miR-193a-3p
- mmu-miR-6410
